Disease: arterial tortuosity syndrome
Species: Mus musculus
Database: Rat Genome Database disease ontology annotations
Description: A connective tissue disease that is characterized by elongation and generalized tortuosity of the major arteries including the aorta.
Identifier: DOID:0050645
Synonyms: arterial tortuosity; ATS; SLC2A10-RELATED CONDITION
Parent terms: is a syndrome; is a connective tissue disease; is a Vascular Malformations; is a Joint Instability; is a Genetic Skin Diseases
Evidence codes: IAGP association of genotype and phenotype; ISO sequence orthology

Genes annotated directly (5):
- Emilin1 (elastin microfibril interfacer 1): ISO from ClinVar
- Mus81 (MUS81 structure-specific endonuclease subunit): IAGP from MouseDO
- Utp20 (UTP20 small subunit processome component): ISO from ClinVar PMID:25741868
- Efemp2 (epidermal growth factor-containing fibulin-like extracellular matrix protein 2): ISO PMID:22943132
- Slc2a10 (solute carrier family 2 (facilitated glucose transporter), member 10): ISO from CTD; ISO from OMIM; ISO from ClinVar PMID:16199547
